Organism: Caenorhabditis elegans
Source: Alliance of Genome Resources curated wild-type expression

Genes expressed here (3):
- egl-18 (Putative transcription factor egl-18): (Nematoda Life Stage, in situ reporter) PMID:11532911
- elt-6 (Transcription factor elt-6): (Nematoda Life Stage, in situ reporter) PMID:11532911
- ten-1 (EGF-like domain-containing protein;Teneurin-1;Tox-GHH domain-containing protein): (Nematoda Life Stage, in situ reporter) PMID:15936327

Structure: ABprapapppa
embryonic cell
Identifier: WBbt:0005889
Parent terms: is a apoptotic cell; is a embryonic cell
